Organism: Canis lupus familiaris
Source: Gene Ontology annotations
Aspect: molecular function
Evidence codes: IBA biological aspect of ancestor; IEA electronic annotation

Genes annotated directly (2):
- NCBP1 (nuclear cap binding protein subunit 1): enables, IEA; IBA
- NCBP3 (nuclear cap binding subunit 3): enables, IBA; IEA

Genes annotated directly: enables, IEA (5):
A0A8I3PC57 LARP1 LARP1B NCBP2L SNUPN

Further genes annotated to more specific terms (16):
LOC119866572, LOC611215, DCPS, A0A8I3MGG6, EIF4E1B, A0A8I3PX40, GEMIN5, EIF3D, A0A8I3Q422, A0A8I3PEQ2, EIF4E3, AGO2, EIF4E, A0A8I3S9D5, A0A8I3NWB2, LOC100685582

GO term: RNA cap binding
Binding to a 7-methylguanosine (m7G) group or derivative located at the 5' end of an RNA molecule.
Identifier: GO:0000339
Parent terms: is a RNA binding
Child terms with annotated genes: RNA 7-methylguanosine cap binding (20); mRNA cap binding (2)
